# GO0005790 smooth endoplasmic reticulum

Organism: Rattus norvegicus
Source: miEAA, miRWalk GO mature

microRNAs (2):
rno-miR-26a-5p rno-let-7d-5p
